Organism: Homo sapiens
Source: Harmonizome dataset GeneSigDB Published Gene Signatures
Set type: PubMedID
Association: gene-PubMedID associations by PubMedID of publication reporting gene signature
Measurement: association by data aggregation

Genes (9):
CCL18, CCL5, CORO1A, LYZ, MAP4K1, PPP1R16B, PSMB8, RAC2, UBD

Gene set: 16373702-Table3
Study: PMID:16373702
Link: http://genesigdb.org/genesigdb/signaturedetail.jsp?signatureId=16373702-Table3
